lysosome
Dictyostelium discoideum, Gene Ontology annotations

A small lytic vacuole that has cell cycle-independent morphology found in most animal cells and that contains a variety of hydrolases, most of which have their maximal activities in the pH range 5-6. The contained enzymes display latency if properly isolated. About 40 different lysosomal hydrolases are known and lysosomes have a great variety of morphologies and functions.

Identifier: GO:0005764
Parent terms: is a lytic vacuole
Child terms with annotated genes: lysosomal membrane (49); secondary lysosome (45); endolysosome (10)
Aspect: cellular component
Evidence codes: HDA high-throughput direct assay; IBA biological aspect of ancestor; IDA direct assay; IEA electronic annotation; IMP mutant phenotype; ISS sequence or structural similarity; TAS traceable author statement

Genes annotated directly (28):
- alfA (hypothetical protein): located in, IDA PMID:1310316
- cprG (cysteine proteinase): colocalizes with, IDA PMID:7639520 | located in, IEA
- cryS (crystal protein): part of, IMP PMID:11112340
- ctsD (cathepsin D): located in, IEA | part of, IDA PMID:10523518; IDA PMID:11854420
- DDB_G0280015 (hypothetical protein): located in, IDA PMID:31216233
- DDB_G0282233 (hypothetical protein): located in, IDA PMID:27170354
- DDB_G0283567 (hypothetical protein): is active in, IBA | located in, ISS; IEA
- DDB_G0288147 (PKC domain-containing protein, PE/DAG binding): located in, IDA PMID:35362518
- DDB_G0289105 (two-pore calcium channel protein 2): located in, IDA PMID:38537110
- DDB_G0291161 (hypothetical protein): part of, IDA PMID:28424231
- DDB_G0291948 (hypothetical protein): is active in, IBA | located in, ISS; IEA
- gluA (beta glucosidase): located in, IDA PMID:4672668; TAS PMID:6162850; IEA
- lmpA (lysosomal integral membrane glycoprotein): is active in, IDA PMID:11854420; IDA PMID:30054386
- lmpC (hypothetical protein): part of, HDA PMID:16926386
- lvsB (BEACH domain-containing protein): is active in, IDA PMID:17488289; IBA | located in, IEA
- manA (hypothetical protein): is active in, IBA | located in, IDA PMID:4672668; IDA PMID:5464526; IEA
- nagA (glycoside hydrolase family 20 protein): is active in, IBA | located in, IDA PMID:4672668; IEA
- psmD1 (26S proteasome non-ATPase regulatory subunit 1): located in, IDA PMID:30269947
- psmD2 (26S proteasome non-ATPase regulatory subunit 2): located in, IDA PMID:30269947
- rab14 (Rab GTPase): part of, IDA PMID:11854420
- rab7A (Rab GTPase): is active in, IBA | part of, IDA PMID:11854420; IDA PMID:9243512
- racH (Rho GTPase): part of, IDA PMID:17004322
- ragA (Ras-related GTP-binding protein): is active in, IBA | located in, ISS; IEA
- secG (Arf guanyl-nucleotide exchange factor): located in, IDA PMID:16765443
- tpp1 (peptidase S8 and S53 domain-containing protein): located in, IDA PMID:25540127
- V4-7 (peptidase S8 and S53 domain-containing protein): located in, IDA PMID:28546289
- vatC (H(+)-transporting ATPase): located in, IDA PMID:10523518
- vatM (vacuolar ATPase transmembrane subunit): located in, IDA PMID:11854420

Genes annotated directly: located in, IEA (31):
cprE, DDB_G0272202, sapA, ctbsB, DDB_G0291191, DDB_G0293236, glb1, ddiA, DDB_G0279713, vacA, cprF, DDB_G0282153, DDB_G0279705, DDB_G0271546, cprB, DDB_G0291113, cln5, cprA, DDB_G0276365, DDB_G0274967, DDB_G0284339, ppt3, ctbsA, DDB_G0279757, DDB_G0268890,
DDB_G0286651, ctsB, DDB_G0285823, DDB_G0277703, cprD, cprC

Genes annotated directly: is active in, IBA (22):
nagE, manF, rabL, DDB_G0276227, manE, rabN1, rabK3, DDB_G0274779, DDB_G0270428, DDB_G0288563, rabK1, rabN2, DDB_G0289231, rabK2, DDB_G0294571, manB, DDB_G0285113, DDB_G0286953, manD, manC, DDB_G0289749, rabM

Genes annotated directly: is active in, IBA | located in, IEA (5):
nagB, nagC, nagD, rab7B, ragC

Further genes annotated to more specific terms (75):
act1 act10 act11 act12 act13 act14 act15 act16 act17 act19 act2 act20 act21 act22 act24 act3 act4 act5 act6 act7 act8 act9 amtA amtB bloc1s1
bloc1s2 cln3 ctns DDB_G0267948 DDB_G0272192 DDB_G0272600 DDB_G0273951 DDB_G0275773 DDB_G0275889 DDB_G0276221 DDB_G0276673 DDB_G0279509 DDB_G0280247 DDB_G0281111 DDB_G0282067 DDB_G0283271 DDB_G0283355 DDB_G0283369 DDB_G0286707 DDB_G0287405 DDB_G0288149 DDB_G0288569 DDB_G0288949 DDB_G0290971 DDB_G0291275
DDB_G0292878 DDB_G0292906 DDB_G0293074 dhcA dicA drkC fia litaf lmpB mfsd1 nramp1 rpkA sec13 vacB vamp7A vamp7B vatB vatD-1 vatD-2 vps29 vps32 vps4 vps5 vti1A wdr24
